Organism: Drosophila melanogaster
Source: Gene Ontology annotations
Aspect: molecular function
Evidence codes: IDA direct assay; IEA electronic annotation; ISS sequence or structural similarity

Genes annotated directly (2):
- Uck: enables, ISS; IEA
- dnk: enables, IDA PMID:34768989

GO term: cytidine kinase activity
Catalysis of the reaction: ATP + cytidine = ADP + CMP.
Identifier: GO:0043771
Parent terms: is a nucleoside kinase activity
